Cefadroxil 1-wasser
Homo sapiens, DSigDB

Evidence: text mining of abstracts

Genes named with it (2):
- KSR1 (kinase suppressor of ras 1): PMID 21742459, 24947972, 21035968, 22853996, 24290770, 21698348
- SLC15A1 (solute carrier family 15 member 1): PMID 23959853, 22166395, 23264448, 23264448, 23224978
